# ZNF184 human tf ARCHS4 coexpression

Organism: Homo sapiens
Source: Enrichr library ARCHS4 TFs Coexp
Set type: genes whose expression correlates most with the named gene across public RNA-seq samples
Resource: http://amp.pharm.mssm.edu/archs4

Genes (299):
ZNF626, MROH8, AL365181.1, BRF2, ADGRB3, RP11-382M14.1, TRAPPC13, C9orf72, RITA1, TPST1, GDAP1, RP11-1070B7.3, ZNF451, NPFFR2, HAT1, THRAP3, HMGB1, TRIT1, APC, ZBTB43, HDAC2, TMEM248, LARP1B, OR6K1P, TRAPPC2,
PAPOLA, TOX, AC090154.1, RP11-159H3.1, CEP15, RP4-635E18.9, ZNF714, TUFT1, TRPC5OS, DMTF1, ZNF852, KIAA0825, ZNF165, ETNK1, RBBP4, ACVR2A, RPSAP23, RAE1, ORC5, EIF2S1, SKP1, ANKRD10, RPAP3, DAAM1, FNBP1L,
RFTN2, CCDC149, MGME1, NAE1, METTL13, ZNF614, DDX5, BSCL2, RAVER2, RP5-1099C19.2, CMTM3, DUSP10, NCBP2, CAMLG, ZNF208, SLC35F1, ZNF460, MKRN3, PGM3, PMS2, RP11-611O2.3, ZNF197, CCZ1B, ZNF253, RP11-1415C14.3,
AC003002.6, SLITRK2, GUSBP2, TMEM209, ZNF43, PTTG1P1, GNRH1, CEP70, RPL13AP17, FBXO38, CRMP1, ZNF274, ATXN10, ZNF677, GANC, SDCBP, MARCHF7, GEN1, MISFA, THAP12P9, TEX10, RP11-157L3.11, SRP9, OPRM1, PLAC1,
INSR, SRSF10, EPHB1, RRAGB, AC131263.1, IFT74, ZNF410, MTRR, PLET1, ASNS, YWHAQ, ZFR, RPS26P55, ZNF140, ZNF708, SNRPCP9, ELP4, SLC35F2, CBX3P2, OR2L13, RP11-777B9.4, RP11-226L15.1, CHD7, MAGI1, PTCHD4,
MIS12, AC011043.2, VOPP1, ATAT1, MORC3, GATA4, MKRN2OS, OSTN, RP11-574F21.3, SP4, FBXO43, GFRAL, ZNF662, RP11-526D8.11, CEP95, HACD3, C6orf62, EMSY, AC011841.1, ZKSCAN1, PAK1, DCLRE1A, GAR1, EIF1B, SAMD8,
AMN1, ZNF670, TSGA13, SOX4, RP11-603K19.1, MTMR14, ZNF134, TEKT3, MAP1B, CTC-559E9.6, DDX3P1, ATL1, ZNF570, TXNL1, MAPK1IP1L, LRRC40, ZNF606, AL365202.1, CROCCP2, FASTKD2, ANAPC13, MEIOC, MAPK7, RRP15, PAQR3,
AQR, MSTO1, ASB7, PGAP1, ZNF112, RP11-306K13.1, CNOT7, TIGD6, AQP11, BBS7, TOPORS, ABCA1, GPATCH11, RP11-163E9.1, MTBP, TBX1, LIN54, SMC5, HNRNPA1L2, DNAJC24, CBR4, NCBP1, AC080125.1, ZNF425, PPP1R36,
RNF222, RP11-27I1.6, LINC00674, ESCO1, TP53BP1, WNK3, DUX4L28, SLC16A14, RNF223, ASNSP1, MORF4L1, SRSF3, GNAI3, AF131216.1, TSC1, SBNO1, TIAM2, HNRNPH2, RBPJ, PPP1R9A, LCORL, PSAT1, ZNF654, SPICE1, KANSL1L,
PRMT9, NDUFB10P2, OR7D2, RPL17P41, UBOX5, CHP1, FDFT1, TIA1, DNAJA1, RLF, ZNF93, SLC22A11, BCL11A, KIAA0586, PEX39, FKTN, CCDC163, MAP2, WSB1, OXCT1, AP3M1, HINFP, RSU1P3, PTPRG, VN1R108P,
SRGAP2C, GPN1, CEP57, RADX, LETM1, C10orf95, ZNF550, EID1, SNTG1, CAND1, PPP2R1A, BTF3L4, RP11-763B22.7, WDR75, BCLAF1, HIBCH, RO60, FBL, SC5D, CTB-50E14.5, UTP15, IGDCC4, HNRNPLL, BUD13, SSBP2,
MLC1, HECTD2, ATF2, NSUN6, SMARCA5, BRIX1, ZNF518B, PJA1, WDR88, GGNBP1, SRMP2, ZNF350, ZNF260, TUBB2BP1, AASDHPPT, FAM169A, MLLT11, ZNF781, COPS4, MRPL37, FAM171B, FXYD6, BNIP3P5, NUP88
